ROCK1
Homo sapiens, miEAA, miRTarBase mature

microRNAs (26):
hsa-miR-124-3p, hsa-miR-126-3p, hsa-miR-135a-5p, hsa-miR-144-5p, hsa-miR-145-5p, hsa-miR-1468-3p, hsa-miR-146a-5p, hsa-miR-148a-3p, hsa-miR-148b-3p, hsa-miR-300, hsa-miR-335-5p, hsa-miR-340-5p, hsa-miR-3688-3p, hsa-miR-4662a-5p, hsa-miR-4753-5p, hsa-miR-506-3p, hsa-miR-5093, hsa-miR-548aj-5p, hsa-miR-548aw, hsa-miR-548f-5p, hsa-miR-548g-5p, hsa-miR-548x-5p, hsa-miR-584-3p, hsa-miR-584-5p, hsa-miR-6507-5p,
hsa-miR-6768-3p
